Organism: Macaca mulatta
Source: Gene Ontology annotations
Aspect: cellular component
Evidence codes: IBA biological aspect of ancestor; IEA electronic annotation

Genes annotated directly (4):
- JPH1 (junctophilin 1): part of, IBA; IEA
- JPH2 (junctophilin 2): part of, IBA; IEA
- JPH3 (junctophilin 3): part of, IEA; IBA
- JPH4 (junctophilin 4): part of, IEA; IBA

Genes annotated directly: part of, IEA (4):
RYR3, BAG5, CASQ2, RYR1

GO term: junctional membrane complex
Complex formed in muscle cells between the membrane of the sarcoplasmic reticulum and invaginations of the plasma membrane (T-tubules).
Identifier: GO:0030314
Parent terms: is a protein-containing complex; part of sarcoplasm
